Organism: Rattus norvegicus
Source: Gene Ontology annotations
Aspect: molecular function
Evidence codes: IDA direct assay; IEA electronic annotation; ISO sequence orthology

Genes annotated directly (1):
- Asic5 (acid sensing ion channel subunit family member 5): enables, IDA PMID:22735174; IEA; ISO

GO term: bile acid-gated sodium channel activity
Enables the transmembrane transfer of a sodium ion by a channel that opens when bile acid has been bound by the channel complex or one of its constituent parts.
Identifier: GO:0160228
Parent terms: is a sodium channel activity
